Cell type: Proliferating cells, Skin
Species: Mus musculus
Database: singleCellBase
Papers: The aging skin microenvironment dictates stem cell behavior
Tissue: Skin

Markers, PMID 32094197 (1):
Ccnb1 Ccnb2 Cdk1 Top2a Cdc20 Mki67 Cdca3 Birc5 Cenpf Nusap1 Ube2c
